Organism: Homo sapiens
Source: Harmonizome dataset Pathway Commons Protein-Protein Interactions
Set type: interacting protein
Association: protein-protein associations from low-throughput or high-throughput protein-protein interaction data
Measurement: association by data aggregation

Genes (5):
APP, ELAVL1, HNF4A, LPP, UBC

Gene list: PNPO
pyridoxamine 5'-phosphate oxidase. The enzyme encoded by this gene catalyzes the terminal, rate-limiting step in the synthesis of pyridoxal 5'-phosphate, also known as vitamin B6. Vitamin B6 is a required co-factor for enzymes involved in both homocysteine metabolism and synthesis of neurotransmitters such as catecholamine. Mutations in this gene result in pyridoxamine 5'-phosphate oxidase (PNPO) deficiency, a form of neonatal epileptic encephalopathy. [provided by RefSeq, Oct 2008] (NCBI Entrez Gene Database, 55163)
Link: http://www.ncbi.nlm.nih.gov/gene/55163
